# Zfp324 (zinc finger protein 324)

Organism: Mus musculus
Source: DoRothEA, low-confidence levels D and E
Confidence scale: A (highest, curated) to E (lowest, predicted from motifs or co-expression)

Confidence E, positive mode of regulation (899):
1700010I14Rik, 2310009B15Rik, 2310034G01Rik, 6430548M08Rik, 6430550D23Rik, Aamp, Aar2, Abca13, Abca2, Abcf2, Abhd4, Abt1, Ache, Acp5, Acsf2, Acsf3, Acsl5, Actr8, Acvr1b, Acvrl1, Ada, Adam18, Adap1, Adat1, Adgrg3,
Adh6b, Adissp, Adsl, Aebp1, Afg3l2, Agap3, Airim, Ak8, Ak9, Akap14, Akap8, Akr7a5, Alg1, Alg10, Alk, Alkbh2, Anapc5, Ankrd11, Ankrd52, Ap1b1, Ap3d1, Ap5b1, Apc2, Apeh, Apex1,
Aph1a, Aplp1, Aqp3, Arap3, Arfgap2, Arfip2, Arhgap26, Arhgap35, Arhgef18, Arhgef2, Arid1a, Arid4b, Arpc2, Asap3, Asb1, Asb6, Ascc2, Asprv1, Atat1, Atg2a, Atg5, Atg9a, Atp13a1, Atp2a1, Atp5mk,
Atp6v1h, Atp9b, Atrn, Atxn1l, Atxn7l3, Atxn7l3b, B3gnt4, Bahd1, Bap1, BC025920, BC049352, Bcas3, Bcl2l1, Bean1, Bet1l, Bmp3, Bms1, Brd1, Brd2, Brd4, Brd9, Brf2, Brpf1, Brwd3, Bsn,
Btbd9, Ca6, Cabp1, Cactin, Cadm2, Calcb, Camp, Card10, Carmil3, Cat, Cbx6, Cc2d1b, Ccar2, Ccdc120, Ccdc142, Ccdc159, Ccdc32, Ccdc71, Ccdc74a, Ccdc88b, Ccnt1, Ccr7, Cd160, Cd300a, Cd99l2,
Cdc42bpb, Cenpt, Cep250, Ces2a, Ces2b, Ces2c, Ces2e, Ces2f, Ces2g, Chaf1b, Champ1, Chd4, Chd8, Cherp, Chfr, Chpf2, Chrng, Ciao1, Ciapin1, Cibar2, Clp1, Cnot2, Cog1, Cog2, Col18a1,
Coq8b, Coro2a, Cpsf3, Cpsf4l, Cpxm2, Csn2, Csnk1d, Csnk2a1, Cstf1, Cstf2t, Ctdp1, Ctnna1, Ctns, Cux2, Cxcr1, Cyb5r3, Cyp26b1, Cyren, Cystm1, D17H6S53E, D5Ertd579e, Dap3, Dbh, Dbn1, Dcaf1,
Dcaf4, Dctn1, Dda1, Ddb1, Ddx11, Ddx19a, Ddx19b, Ddx23, Ddx24, Ddx28, Ddx42, Ddx46, Ddx51, Ddx54, Depdc5, Dgcr8, Dhdds, Dhodh, Dhrs4, Dhrs7b, Dhx16, Dhx30, Dhx32, Dhx33, Dhx37,
Dhx38, Dhx8, Diablo, Dlec1, Dlgap1, Dnaaf5, Dnaja3, Dnajc11, Dnajc14, Dnajc30, Dnm1, Dnmt1, Dock8, Dph2, Drc4, Drg2, Dus3l, E2f7, Ecel1, Ecm1, Eda2r, Edc4, Eef2kmt, Eefsec, Eftud2,
Ehmt1, Eif1ad, Eif3b, Eif3d, Eif4e3, Elac2, Elk1, Elovl2, Elp3, Emc1, Ephb4, Eprs1, Erbb3, Erich4, Errfi1, Ess2, Exo5, Exoc7, Exosc2, F13a1, Fadd, Faf2, Fam168b, Fank1, Farsa,
Farsb, Fastkd2, Fbrs, Fbxl16, Fbxl18, Fbxo10, Fbxo38, Fbxo4, Fbxo41, Fem1a, Fem1al, Fen1, Fgf1, Fgf4, Flot2, Fmo1, Fpgs, Fus, Gab1, Gabra4, Galns, Galnt14, Galnt15, Garin1b, Gcc1,
Gcdh, Gcn1, Gdpd1, Get4, Gfap, Gfi1, Ggct, Gigyf1, Gimap7, Gjc2, Gls2, Glud1, Glyr1, Gmeb2, Gon4l, Gorasp1, Gosr1, Gpatch3, Gpha2, Gpkow, Gpn2, Gpr108, Gpr25, Gpr61, Gpr75,
Gramd4, Grik3, Grm4, Grwd1, Gsdma, Gss, Gstcd, Gtf2f1, Gtf3c2, Gtf3c4, H6pd, Hars1, Hcfc1, Hcn4, Hcrtr1, Hdac1, Hdac4, Heatr1, Hectd3, Herc2, Hhatl, Hmgxb3, Hmox2, Hnrnpa0, Hnrnpul2,
Homez, Hoxb7, Hoxc13, Hps6, Hrct1, Hsd17b2, Hsf4, Htt, Hunk, Ice1, Ifna1, Ifna11, Ifna12, Ifna13, Ifna14, Ifna15, Ifna16, Ifna2, Ifna4, Ifna5, Ifna6, Ifna7, Ifna9, Ifnab, Ifnl2,
Ifnl3, Il10rb, Il11ra1, Il11ra2, Insrr, Ints12, Ints14, Ints5, Ip6k1, Ipo9, Iqsec2, Isg20, Itpa, Jmjd4, Kalrn, Kat5, Katnb1, Kbtbd4, Kcnip4, Kcnj8, Kcnk15, Kdm2a, Kdm3b, Kdm4b, Keap1,
Khdc1a, Khdc1b, Khdc1c, Khsrp, Kif26b, Klc3, Klhdc7b, Klhl18, Klk10, Klk11, Kmt2b, Kmt2d, Kri1, Krt36, Krt78, Lancl2, Larp1, Lars2, Lcmt2, Lcn12, Lef1, Lefty1, Lefty2, Letm1, Lfng,
Lmbrd1, Lrba, Lrrc41, Lrrc47, Lrrc4b, LTO1, M6pr, Mafk, Mageh1, Masp1, Masp2, Mat2a, Mb, Mbd1, Mbd6, Mc5r, Mcat, Mcm3, Mdc1, Mdga1, Mdn1, Megf8, Meis3, Meltf, Mepce,
Mettl13, Mettl2, Mgrn1, Mief1, Mief2, Mif4gd, Misp, Mlxip, Mnt, Mocs3, Mogs, Mon1b, Mov10l1, Mrm1, Mrpl2, Mrpl34, Mrps11, Mrps9, Mthfr, Mtmr1, Mtmr4, Mtor, Mtpap, Muc16, Mul1,
Mybbp1a, Myh13, Mynn, Napa, Nat10, Ndst2, Ndufb3, Neurl4, Nfatc2ip, Nfic, Nfx1, Ngfr, Nle1, Nob1, Noc2l, Nol6, Nol9, Nolc1, Nop56, Nop9, Nploc4, Nqo2, Nr5a2, Nsd1, Nsmf,
Nsun2, Nsun4, Nsun5, Ntrk3, Nucb2, Nucleolin, Nudcd3, Nudt4, Nup107, Nup133, Nup210, Nup214, Nup93, Nup98, Obscn, Ogfod3, Olfm1, Or2c1, Orc3, Osbpl5, Ostm1, Palb2, Paqr4, Paqr6, Parl,
Parn, Pars2, Pax2, Pax5, Pck2, Pcnx2, Pcnx3, Pdcd11, Pdcd6, Pde9a, Pes1, Pex10, Pex11b, Pex16, Pex26, Pfas, Pgap2, Pigm, Pigo, Pigs, Pinlyp, Pitpna, Pkm, Pla2g4a, Pla2g4c,
Plagl2, Plcb2, Plec, Plekhb2, Plekhg5, Plekhm1, Plxnc1, Pmaip1, Pmm2, Pnmt, Pnpla1, Poldip2, Pole3, Polr1a, Polr1b, Polr2a, Polr2g, Polr3a, Polr3c, Polr3e, Polr3h, Polrmt, Pom121, Pop1, Pou3f3,
Ppan, Ppil2, Ppm1h, Ppp5c, Ppp6r1, Preb, Prkcz, Prmt3, Prmt5, Prmt6, Proser3, Prpf19, Prpf3, Prpf4, Prpf6, Prpf8, Prpsap2, Prr18, Prr22, Prrc2a, Prrc2b, Psmd3, Ptbp2, Ptgs1, Pth2r,
Ptk7, Ptn, Pycr3, Qrich1, Qtrt2, Rab33a, Rab35, Rab5b, Rabep1, Rac2, Rad54l2, Rae1, Ralgds, Rap1gap2, Rara, Rars2, Rasa4, Rasal3, Raver1, Rbm15b, Rbm42, Reep4, Ret, Rft1, Rgp1,
Rgs3, Rhobtb1, Rhpn2, Rinl, Riox1, Ripk1, Rnf11, Rnf121, Rnf123, Rnf25, Rnf31, Rnf40, Rnf8, Rnpepl1, Ropn1, Rpl21, Rpl7l1, Rprd1b, Rptor, Rpusd2, Rrp1b, Rrp9, Rsph4a, Rtcb, Rtel1,
Rtl4, Rtl6, Rusc2, Rxra, Sap130, Sart1, Sart3, Scarb1, Sco1, Scrg1, Scyl1, Scyl3, Sec16a, Sec24c, Sec61a1, Selenoo, Selenot, Sema4b, Sema5b, Sema6c, Septin6, Setd1b, Setd6, Sf1, Sf3b4,
Sftpb, Sftpc, Sgsm1, Sh2d3c, Sh2d6, Shld2, Siglec15, Sin3a, Ska1, Slc14a1, Slc16a5, Slc18a1, Slc22a4, Slc25a44, Slc25a47, Slc35e1, Slc35f6, Slc35g3, Slc39a8, Slc43a2, Slc45a3, Slc4a9, Slc6a8, Slc7a14, Slc9a8,
Smarca4, Smarcd3, Smcr8, Smim14, Smu1, Smurf2, Snap47, Snip1, Snrnp200, Sntg2, Snx8, Socs7, Sohlh1, Sort1, Sox5, Sox6, Sp110, Sp6, Spaca9, Spata2, Spata31g1, Spen, Spesp1, Sphk1, Spred1,
Spsb2, Sptlc1, Src, Srcap, Srebf2, Srfbp1, Srpk2, Ssrp1, Stard10, Stat5a, Stk25, Stoml1, Styxl1, Supt16, Supt5, Supt6, Surf6, Suv39h1, Sybu, Syk, Szt2, Taf6l, Tafa5, Tas1r2, Tbc1d22a,
Tbcc, Tbkbp1, Tbl2, Tbl3, Tbp, Tbrg4, Tcf24, Tecpr2, Tecr, Telo2, Tet3, Tex13c1, Tex13c2, Tex261, Tfip11, Tgfbi, Tgfbrap1, Tgs1, Thap3, Thrap3, Thumpd3, Timm23, Tinf2, Tjp1, Tm2d2,
Tmc2, Tmc8, Tmem123, Tmem132b, Tmem145, Tmem177, Tmem186, Tmem222, Tmem231, Tmem245, Tmem255a, Tmub1, Tnpo2, Tns3, Toe1, Top3a, Trafd1, Tram2, Trap1, Trappc10, Trappc2l, Trappc4, Trf, Trim26, Trim35,
Trim47, Trim56, Trio, Trmo, Trmt2a, Trmt44, Trmt5, Trmt6, Trp53, Trrap, Tsc22d1, Tsc22d3, Tsen2, Tslp, Tspan4, Tspoap1, Tssk4, Tstd2, Ttc13, Ttc9c, Ttpal, Tubgcp5, Twnk, Txlna, Uaca,
Ubap2, Ubap2l, Ube2r2, Ube4a, Ubiad1, Ubox5, Ufsp1, Ulbp1, Umps, Unc80, Urb1, Urb2, Usp19, Usp20, Usp22, Usp25, Usp5, Usp7, Utp14a, Utp14b, Utp25, Utp3, Utp4, Vac14, Vars1,
Vbp1, Vezt, Vps11, Vps18, Vps26b, Vps33b, Vti1a, Vwa5b1, Wdr12, Wdr3, Wdr46, Wdr5, Wdr55, Wdr74, Wdr77, Wdr81, Wif1, Wnk2, Wnt10b, Xpa, Xpc, Xpo5, Xrn2, Yes1, Ykt6,
Ypel4, Ythdf1, Ythdf2, Zbtb24, Zbtb39, Zbtb45, Zc3h4, Zdhhc11, Zdhhc13, Zdhhc24, Zfp108, Zfp109, Zfp114, Zfp142, Zfp213, Zfp235, Zfp317, Zfp335, Zfp384, Zfp385a, Zfp408, Zfp446, Zfp451, Zfp462, Zfp512b,
Zfp526, Zfp553, Zfp558, Zfp629, Zfp646, Zfp687, Zfp689, Zfp7, Zfp740, Zfp763, Zfp764, Zfp764l1, Zfp78, Zfp786, Zfp93, Zfp956, Zfy1, Zfy2, Zfyve27, Znfx1, Znhit2, Zscan25, Zswim8, Zzef1
